Organism: Drosophila melanogaster
Source: Gene Ontology annotations
Aspect: cellular component
Evidence codes: IBA biological aspect of ancestor; ISS sequence or structural similarity

Genes annotated directly (3):
- CG4364 (uncharacterized protein): part of, IBA
- CG6724 (uncharacterized protein): part of, ISS
- CG5033 (uncharacterized protein): part of, IBA

GO term: PeBoW complex
A protein complex that is involved in coordinating ribosome biogenesis with cell cycle progression. In human, it is composed of Pes1, Bop1, and WDR12; in Saccharomyces the proteins are known as Nop7p, Erb1 and Ytm1 respectively.
Identifier: GO:0070545
Parent terms: is a nuclear protein-containing complex; part of nucleolus; part of 90S preribosome
